Organism: Homo sapiens
Source: TransmiR v3, ChIP-seq

Level 1: binding at a predicted promoter (3):
- hsa-mir-10396a
- hsa-mir-12136
- hsa-mir-3648-2

Level 2: binding at a promoter supported by high-throughput data (1):
hsa-mir-4485

Transcription factor: SRSF9 (serine and arginine rich splicing factor 9)
